# steryl-sulfatase activity

Organism: Rattus norvegicus
Source: Gene Ontology annotations
Aspect: molecular function
Evidence codes: IDA direct assay; IEA electronic annotation; ISO sequence orthology; ISS sequence or structural similarity

Catalysis of the reaction: 3-beta-hydroxyandrost-5-en-17-one 3-sulfate + H2O = 3-beta-hydroxyandrost-5-en-17-one + sulfate.

Genes annotated directly (2):
- Arsl (arylsulfatase L): enables, IEA
- Sts (steroid sulfatase): enables, IDA PMID:8662223; IEA; ISS; ISO

Identifier: GO:0004773
Synonyms: steryl-sulphatase activity
Parent terms: is a sulfuric ester hydrolase activity
